GO term: cell-cell adhesion
Species: Rattus norvegicus
Database: Gene Ontology annotations
Description: The attachment of one cell to another cell via adhesion molecules.
Identifier: GO:0098609
Parent terms: is a cell adhesion
Child terms with annotated genes: endocardial cushion fusion (5); homophilic cell-cell adhesion (147); heterophilic cell-cell adhesion (43); neuron cell-cell adhesion (11); leukocyte cell-cell adhesion (64); calcium-independent cell-cell adhesion (9); calcium-dependent cell-cell adhesion (24); neuronal-glial interaction involved in cerebral cortex radial glia guided migration (2); cell-cell adhesion involved in neuronal-glial interactions involved in cerebral cortex radial glia guided migration (1); neuronal-glial interaction involved in hindbrain glial-mediated radial cell migration (1); cell-cell adhesion mediated by integrin (19); homotypic cell-cell adhesion (57); heterotypic cell-cell adhesion (41); cell-cell adhesion mediated by cadherin (32); chorio-allantoic fusion (10); cell-cell adhesion involved in gastrulation (1); cell-cell adhesion involved in synapse maturation (1); epithelial cell-cell adhesion (20); regulation of actin cytoskeleton organization by cell-cell adhesion (1); synaptic membrane adhesion (42)
Aspect: biological process
Evidence codes: IBA biological aspect of ancestor; IDA direct assay; IEA electronic annotation; IEP expression pattern; IGI genetic interaction; IMP mutant phenotype; ISO sequence orthology; ISS sequence or structural similarity; NAS non-traceable author statement; TAS traceable author statement

Genes annotated directly (55):
- Cdh13 (cadherin 13): involved in, TAS PMID:12559965; IEA
- Mag (myelin-associated glycoprotein): involved in, IMP PMID:9298990
- Cdh10 (cadherin 10): involved in, TAS PMID:10650949; IEA
- Cd36 (CD36 molecule): involved in, IMP PMID:24317495
- Icos (inducible T-cell co-stimulator): involved in, IDA PMID:10607749; IBA
- Adam15 (ADAM metallopeptidase domain 15): involved in, TAS PMID:11102971
- Adgrl3 (adhesion G protein-coupled receptor L3): involved in, ISS; IBA; IEA; ISO
- Src (SRC proto-oncogene, non-receptor tyrosine kinase): involved in, IEP PMID:15591141
- LOC134486712 (platelet glycoprotein 4-like): involved in, IMP PMID:24317495
- Selp (selectin P): involved in, IMP PMID:14963004; ISS; ISO
- Cdh5 (cadherin 5): acts upstream of or within, ISO | involved in, IEA; ISO
- Lama3 (laminin subunit alpha 3): involved in, IMP PMID:16608848
- Emcn (endomucin): involved in, ISS; ISO
- Epcam (epithelial cell adhesion molecule): involved in, IDA PMID:19276185; IBA
- Cx3cr1 (C-X3-C motif chemokine receptor 1): involved in, IMP PMID:12729461
- Myh9 (myosin, heavy chain 9): acts upstream of or within, ISO | involved in, IMP PMID:21598299; IEA
- Mpz (myelin protein zero): involved in, ISS; IBA; ISO
- Flrt3 (fibronectin leucine rich transmembrane protein 3): involved in, ISS; IEA; ISO
- Crisp2 (cysteine-rich secretory protein 2): involved in, IDA PMID:9675100
- Dlg1 (discs large MAGUK scaffold protein 1): involved in, ISS; IBA; ISO
- Vezt (vezatin, adherens junctions transmembrane protein): acts upstream of or within, ISO | involved in, IEA; IBA
- Vmp1 (vacuole membrane protein 1): involved in, ISS; ISO
- Cd34 (CD34 molecule): involved in, ISS; IBA; ISO
- Itgb2 (integrin subunit beta 2): acts upstream of or within, ISO | involved in, IMP PMID:16825578; IMP PMID:8938183; IEA; ISO
- Cdh8 (cadherin 8): involved in, NAS PMID:10650949; IEA
- Itgal (integrin subunit alpha L): involved in, IMP PMID:8938183; IBA; IEA; ISO
- Cdh1 (cadherin 1): acts upstream of or within, ISO | involved in, TAS PMID:20299672; IEA; ISO
- Tenm2 (teneurin transmembrane protein 2): involved in, ISS
- Lims1 (LIM zinc finger domain containing 1): acts upstream of or within, ISO | involved in, IBA; IEA
- Cdh2 (cadherin 2): involved in, IDA PMID:12533412; IEA; ISO
- Cd93 (CD93 molecule): involved in, IBA; IEA; ISO; ISS PMID:11994479
- Dsp (desmoplakin): acts upstream of or within, ISO | involved in, ISS; IBA; IEA; ISO
- Dsg1 (desmoglein 1): involved in, IBA; IEA; ISO
- Thy1 (Thy-1 cell surface antigen): involved in, IMP PMID:9285719
- Ctnna3 (catenin alpha 3): involved in, IBA; IEA; ISO
- Srpx2 (sushi-repeat-containing protein, X-linked 2): involved in, ISS; IBA; IEA; ISO
- Itga6 (integrin subunit alpha 6): involved in, IMP PMID:16557522
- Dchs1 (dachsous cadherin-related 1): acts upstream of or within, ISO | involved in, IBA; ISO
- Cx3cl1 (C-X3-C motif chemokine ligand 1): involved in, IDA (occurs in aortic smooth muscle cell) PMID:12729461
- Cd36l1 (CD36 molecule like 1): involved in, IMP PMID:24317495
- Mmp24 (matrix metallopeptidase 24): involved in, ISS; IEA; ISO
- Icam1 (intercellular adhesion molecule 1): involved in, IDA PMID:12097510; IMP PMID:8938183; IEA
- Cdh24 (cadherin 24): acts upstream of or within, ISO | involved in, IEA; ISO
- Rpsa (ribosomal protein SA): involved in, IMP PMID:11553521
- Lrp6 (LDL receptor related protein 6): involved in, IMP PMID:18006602
- Ctnnb1 (catenin beta 1): acts upstream of or within, ISO | involved in, IDA PMID:12533412; TAS PMID:20299672; ISS; IBA
- Cdh11 (cadherin 11): involved in, TAS PMID:10650949; IEA
- Esam (endothelial cell adhesion molecule): acts upstream of or within, ISO | involved in, IEA; ISO
- Pkp2 (plakophilin 2): acts upstream of or within, ISO | involved in, IEA; IBA
- Cd200 (Cd200 molecule): involved in, IGI with Cd4 (occurs in spleen) PMID:9295026
- Cd2 (Cd2 molecule): involved in, IMP PMID:8938183
- Aqp4 (aquaporin 4): involved in, IMP PMID:16325200
- Jup (junction plakoglobin): acts upstream of or within, ISO | involved in, IBA; ISO
- Cd2ap (CD2-associated protein): involved in, IMP PMID:16617054; IEA
- Dsc3 (desmocollin 3): involved in, IBA; IEA; ISO

Genes annotated directly: involved in, IEA (34):
- Cdhr1 (cadherin-related family member 1)
- Ctnnd2 (catenin delta 2)
- AABR07034767.1
- Cdh6 (cadherin 6)
- Sirpa (signal-regulatory protein alpha)
- Cdh7 (cadherin 7)
- Cdh12 (cadherin 12)
- Cdh17 (cadherin 17)
- Cdh22 (cadherin 22)
- Tcam1 (testicular cell adhesion molecule 1)
- Cldn19 (claudin 19)
- Vcam1 (vascular cell adhesion molecule 1)
- Fat2 (FAT atypical cadherin 2)
- Cdhr4 (cadherin-related family member 4)
- Dchs2 (dachsous cadherin-related 2)
- Bmp7 (bone morphogenetic protein 7)
- Cdh9 (cadherin 9)
- Icam4 (intercellular adhesion molecule 4, Landsteiner-Wiener blood group)
- Cdh4 (cadherin 4)
- Cdh18 (cadherin 18)
- Ppp1ca (protein phosphatase 1 catalytic subunit alpha)
- Cttn (cortactin)
- Ninj2 (ninjurin 2)
- Cdh19 (cadherin 19)
- Icam5 (intercellular adhesion molecule 5)
- Cdh26 (cadherin 26)
- Cldn6 (claudin 6)
- Cdh15 (cadherin 15)
- Icam2 (intercellular adhesion molecule 2)
- Cdh20 (cadherin 20)
- Pkp4 (plakophilin 4)
- Cdhr2 (cadherin-related family member 2)
- Madcam1 (mucosal vascular addressin cell adhesion molecule 1)
- Cadm3 (cell adhesion molecule 3)

Genes annotated directly: involved in, IBA (50):
- Nphs1 (NPHS1 adhesion molecule, nephrin)
- Itgb8 (integrin subunit beta 8)
- Igsf11 (immunoglobulin superfamily, member 11)
- Itgav (integrin subunit alpha V)
- Cntn2 (contactin 2)
- Itga10 (integrin subunit alpha 10)
- Ctnna1 (catenin alpha 1)
- Cntn1 (contactin 1)
- Ctnna2 (catenin alpha 2)
- Itgb7 (integrin subunit beta 7)
- Cdh23 (cadherin-related 23)
- Itga9 (integrin subunit alpha 9)
- Itga2b (integrin subunit alpha 2b)
- Mypn (myopalladin)
- Kirrel3 (kirre like nephrin family adhesion molecule 3)
- Itga1 (integrin subunit alpha 1)
- Dsc1 (desmocollin 1)
- Dlg4 (discs large MAGUK scaffold protein 4)
- Itgax (integrin subunit alpha X)
- Itgb6 (integrin subunit beta 6)
- Lrrc1 (leucine rich repeat containing 1)
- Lrrc7 (leucine rich repeat containing 7)
- Itgb1 (integrin subunit beta 1)
- Dcc (DCC netrin 1 receptor)
- Vinac1 (vinculin/alpha-catenin family member 1)
- Boc (BOC cell adhesion associated, oncogene regulated)
- Tmem47 (transmembrane protein 47)
- Tjp1 (tight junction protein 1)
- Nfasc (neurofascin)
- Dsc2 (desmocollin 2)
- Itgb4 (integrin subunit beta 4)
- Neo1 (neogenin 1)
- Lpp (LIM domain containing preferred translocation partner in lipoma)
- Itga7 (integrin subunit alpha 7)
- Itga4 (integrin subunit alpha 4)
- Igdcc4 (immunoglobulin superfamily, DCC subclass, member 4)
- Dlg2 (discs large MAGUK scaffold protein 2)
- Tacstd2 (tumor-associated calcium signal transducer 2)
- Itga2 (integrin subunit alpha 2)
- Cdon (cell adhesion associated, oncogene regulated)
- Prtg (protogenin)
- Cntn5 (contactin 5)
- Dlg3 (discs large MAGUK scaffold protein 3)
- Igdcc3 (immunoglobulin superfamily, DCC subclass, member 3)
- Perp (p53 apoptosis effector related to PMP22)
- Itgae (integrin subunit alpha E)
- Itgad (integrin subunit alpha D)
- Pcdh8 (protocadherin 8)
- Erbin (erbb2 interacting protein)
- Itgbl1 (integrin subunit beta like 1)

Genes annotated directly: involved in, IBA; ISO (4):
- Dsg3 (desmoglein 3)
- Dsg2 (desmoglein 2)
- Jam3 (junctional adhesion molecule 3)
- Pecam1 (platelet and endothelial cell adhesion molecule 1)

Genes annotated directly: acts upstream of or within, ISO (25):
Bcl2 Astn1 Itgam Srf Shc1 Foxf1 Ntn1 Pnn Lrp5 Fat1 Sox9 Tek Slit2 Ttyh1 Fndc3a Clec7a Adam8 Psen1 Ccn1 Tnxb Nectin3 Negr1 Cxcl12 Pdpn Nectin1

Genes annotated directly: involved in, ISO (19):
Lgals1, Nrcam, Prickle1, Cldn2, Cxadr, Jam2, Unc5d, F11r, Col13a1, Lgals2, Cyfip2, Cd33, Fblim1, Cd177, Egfr, Csta, Hnrnpl, Cbll1, Scrib

Genes annotated directly: acts upstream of or within, ISO | involved in, IEA (4):
- Pkd1 (polycystin 1, transient receptor potential channel interacting)
- Cdh3 (cadherin 3)
- Lims2 (LIM zinc finger domain containing 2)
- Ctnnd1 (catenin delta 1)

Genes annotated directly: involved in, IEA; IBA (5):
Arvcf Cdh16 Cdhr5 Pkp1 Pkp3

Genes annotated directly: acts upstream of or within, ISO | involved in, IBA (7):
Cdsn, Igsf5, Kirrel1, Plpp3, Mpzl2, Dsg4, Kirrel2

Genes annotated directly: involved in, IEA; ISO (5):
- Anxa9 (annexin A9)
- Crnn (cornulin)
- Fgfrl1 (fibroblast growth factor receptor-like 1)
- Tmigd1 (transmembrane and immunoglobulin domain containing 1)
- Vnn1 (vanin 1)

Shown not to apply (1):
- Cd53 (Cd53 molecule): involved in, ISO

Further genes annotated to more specific terms (284):
Acvr1, Adam9, Add2, Afdn, Ajuba, Alcam, Amigo1, Amigo2, Amigo3, Apoa4, Atp1b2, Atp2c1, Bhlha15, Bloc1s4, Bmp5, Bsg, Cadm1, Cadm2, Cadm4, Calca, Camsap3, Cbln1, Ccdc141, Ccl5, Ccn3,
Ccr2, Cd164, Cd200l1, Cd200r1, Cd209d, Cd24, Cd44, Cd47, Cd48, Cd6, Cd99, Cd99l2, Cdhr17, Cdhr18, Cdhr3, Cdk5r1, Ceacam1, Ceacam18, Celsr1, Celsr2, Celsr3, Cfh, Chst4, Cldn1, Cldn11,
Cldn16, Cldn3, Cldn5, Cldn7, Clstn1, Clstn2, Clstn3, Cntn4, Comp, Cplane2, Crb1, Crtam, Cyp1b1, Dab1, Dnajb6, Dscam, Dscaml1, Efna5, Elfn1, Elfn2, Emb, Entpd1, Epha3, Erf, Ext1,
Ezr, F2rl3, Fat3, Fat4, Fer, Fermt3, Fga, Fgb, Fgg, Flot1, Gata1, Gata5, Gcnt1, Gla, Gldn, Gnas, Golph3, Gp6, Gpc4, Gpr35, Grid2, Hmcn1, Hspg2, Igsf21, Igsf9,
Igsf9b, Ihh, Il1b, Il1rap, Il1rapl1, Itga3, Itga5, Itgb3, Itgb5, Izumo1, Jaml, Kifc3, Kit, L1cam, Lamb1, Lef1, Lep, Lingo2, Lrfn3, Lrfn4, Lrfn5, Lrg1, Lrrc4, Lrrc4b, Lrrc4c,
Lsamp, Lypd10l1, Megf10, Megf11, Mip, Mmrn1, Msn, Myot, Ncam1, Nectin2, Nectin4, Nexn, Ninj1, Nlgn1, Nlgn2, Nlgn3, Npnt, Nptn, Nrg1, Nrxn1, Nt5e, Ntm, Ntng1, Ntng2, Olr1,
Opcml, P2ry12, Parva, Pcdh1, Pcdh10, Pcdh11x, Pcdh12, Pcdh15, Pcdh17, Pcdh18, Pcdh19, Pcdh20, Pcdh7, Pcdh9, Pcdha1, Pcdha10, Pcdha11, Pcdha12, Pcdha13, Pcdha2, Pcdha3, Pcdha4, Pcdha5, Pcdha6, Pcdha7,
Pcdha8, Pcdha9, Pcdhac1, Pcdhac2, Pcdhb1, Pcdhb10, Pcdhb12, Pcdhb15, Pcdhb17, Pcdhb2, Pcdhb22, Pcdhb3, Pcdhb4, Pcdhb8, Pcdhb9, Pcdhga1, Pcdhga10, Pcdhga11, Pcdhga12, Pcdhga2, Pcdhga3, Pcdhga5, Pcdhga7, Pcdhga8, Pcdhga9,
Pcdhgb7, Pcdhgb8, Pcdhgc3, Pcdhgc5, Pdgfra, Pdia2, Pdia3, Pdia4, Pdia6, Pear1, Pik3cb, Pip5k1c, Plek, Plekha7, Plxnb2, Plxnb3, Podxl2, Popdc1, Popdc3, Postn, Ppia, Ppial4d, Ptpn6, Ptprc, Ptprd,
Ptprf, Ptprm, Ptprs, Ptprt, Ptpru, Rac2, Rap2b, Ret, Ric8a, Rnase10, Robo1, Robo2, Rock1, S100a8, S100a9, Scarf1, Scarf2, Sdk1, Sdk2, Sele, Sell, Selplg, Sema4d, Serpinb8, Slc39a8,
Slc6a4, Slc7a11, Slitrk1, Slitrk2, Slitrk3, Slitrk5, Sparcl1, Spn, Stk10, Stxbp1, Stxbp3, Syk, Tenm1, Tenm3, Tenm4, Tgfb2, Tgfbi, Tgfbr2, Thbs1, Thbs4, Tjp2, Tnf, Tnip1, Tnr, Tspan32,
Tspan9, Tubb1, Tyro3, Ubash3b, Umod, Vcl, Wnt3a, Wnt7b, Zfp36l1
